# Trombiculiasis

Organism: Homo sapiens
Source: Harmonizome dataset DISEASES Text-mining Gene-Disease Association Evidence Scores 2025
Set type: disease
Association: gene-disease associations from automated text-mining of biomedical literature
Measurement: association by text-mining

Genes (10):
RRH, LSM4, FTCD, FLVCR2, FLVCR1, ADSL, PGLYRP1, FCER1A, PRTN3, MYH14
